Set: developmental cell growth
Species: Homo sapiens
Database: Harmonizome dataset GO Biological Process Annotations 2015
Description: The growth of a cell, where growth contributes to the progression of the cell over time from one condition to another. (Gene Ontology, GO_0048588)
Link: http://amigo.geneontology.org/amigo/term/GO:0048588
Set type: biological process

Genes (54):
- ABL1 (ABL proto-oncogene 1, non-receptor tyrosine kinase)
- AGT (angiotensinogen)
- AGTR2 (angiotensin II receptor type 2)
- APP (amyloid beta precursor protein)
- ARIH2 (ariadne RBR E3 ubiquitin protein ligase 2)
- AURKA (aurora kinase A)
- BDNF (brain derived neurotrophic factor)
- CAMK2D (calcium/calmodulin dependent protein kinase II delta)
- CDK5 (cyclin dependent kinase 5)
- CDKL3 (cyclin dependent kinase like 3)
- COBL (cordon-bleu WH2 repeat protein)
- CYFIP1 (cytoplasmic FMR1 interacting protein 1)
- DCLK1 (doublecortin like kinase 1)
- DCX (doublecortin)
- DVL1 (dishevelled segment polarity protein 1)
- EMX1 (empty spiracles homeobox 1)
- GATA4 (GATA binding protein 4)
- GDF9 (growth differentiation factor 9)
- IQGAP1 (IQ motif containing GTPase activating protein 1)
- ITGB1 (integrin subunit beta 1)
- KMT2D (lysine methyltransferase 2D)
- LAMB2 (laminin subunit beta 2)
- LHX2 (LIM homeobox 2)
- MAP1B (microtubule associated protein 1B)
- MAP2K4 (mitogen-activated protein kinase kinase 4)
- MAPT (microtubule associated protein tau)
- MEX3C (mex-3 RNA binding family member C)
- MYOCD (myocardin)
- NDEL1 (nudE neurodevelopment protein 1 like 1)
- NDN (necdin, MAGE family member)
- NLGN3 (neuroligin 3)
- NRP1 (neuropilin 1)
- NRP2 (neuropilin 2)
- POU4F2 (POU class 4 homeobox 2)
- POU4F3 (POU class 4 homeobox 3)
- PPP3CB (protein phosphatase 3 catalytic subunit beta)
- PRKCZ (protein kinase C zeta)
- PRMT2 (protein arginine methyltransferase 2)
- RAPH1 (Ras association (RalGDS/AF-6) and pleckstrin homology domains 1)
- RARG (retinoic acid receptor gamma)
- SEMA3A (semaphorin 3A)
- SEMA3F (semaphorin 3F)
- SEMA7A (semaphorin 7A (JohnMiltonHagen blood group))
- SHBG (sex hormone binding globulin)
- SLC9A6 (solute carrier family 9 member A6)
- SLIT1 (slit guidance ligand 1)
- SLIT2 (slit guidance ligand 2)
- SLIT3 (slit guidance ligand 3)
- SOX9 (SRY-box transcription factor 9)
- TGFBR2 (transforming growth factor beta receptor 2)
- ULK1 (unc-51 like autophagy activating kinase 1)
- ULK2 (unc-51 like autophagy activating kinase 2)
- USP9X (ubiquitin specific peptidase 9 X-linked)
- VCL (vinculin)
